GO term: prostanoid biosynthetic process
Species: Homo sapiens
Database: Gene Ontology annotations
Description: The chemical reactions and pathways resulting in the formation of prostanoids, any compound based on or derived from the prostanoate structure.
Identifier: GO:0046457
Synonyms: prostanoid anabolism; prostanoid biosynthesis; prostanoid formation; prostanoid synthesis
Parent terms: is a unsaturated fatty acid biosynthetic process; is a prostanoid metabolic process; is a icosanoid biosynthetic process
Child terms with annotated genes: prostaglandin biosynthetic process (18)
Aspect: biological process
Evidence codes: IEA electronic annotation; TAS traceable author statement

Genes annotated directly (4):
- TBXAS1 (thromboxane A synthase 1): involved in, TAS; IEA
- PTGS2 (prostaglandin-endoperoxide synthase 2): involved in, IEA
- PTGS1 (prostaglandin-endoperoxide synthase 1): involved in, IEA
- PTGES2 (prostaglandin E synthase 2): involved in, TAS; IEA

Genes annotated directly: involved in, TAS (5):
CBR1, AKR1C3, PTGIS, PTGDS, PTGES3

Further genes annotated to more specific terms (11):
- CD74 (CD74 molecule)
- CTHRC1 (collagen triple helix repeat containing 1)
- DAGLB (diacylglycerol lipase beta)
- HPGDS (hematopoietic prostaglandin D synthase)
- MIF (macrophage migration inhibitory factor)
- PLA2G10 (phospholipase A2 group X)
- PLA2G4A (phospholipase A2 group IVA)
- PNPLA8 (patatin like domain 8, phospholipase A2)
- PRXL2B (peroxiredoxin like 2B)
- PTGES (prostaglandin E synthase)
- SIGMAR1 (sigma receptor chaperone 1)
